Organism: Rattus norvegicus
Source: Rat Genome Database, Mammalian Phenotype annotations

Genes whose perturbation gives this phenotype (3):
- Prkdc (protein kinase, DNA-activated, catalytic subunit): PMID:30485360
- Il15 (interleukin 15): PMID:28395334
- Ahr (aryl hydrocarbon receptor): PMID:23859880

Phenotype: decreased spleen weight
reduction in the average weight of the organ that functions to filter blood and to store red corpuscles and platelets
Identifier: MP:0004953
Synonyms: reduced spleen weight
Parent terms: is a small spleen; is a abnormal spleen weight
